# rtn3

Organism: Homo sapiens
Source: Harmonizome dataset GeneRIF Biological Term Annotations
Set type: biological term
Association: gene-biological term associations from literature-supported statements describing functions of genes
Measurement: association by literature curation

reticulon 3. This gene belongs to the reticulon family of highly conserved genes that are preferentially expressed in neuroendocrine tissues. This family of proteins interact with, and modulate the activity of beta-amyloid converting enzyme 1 (BACE1), and the production of amyloid-beta. An increase in the expression of any reticulon protein substantially reduces the production of amyloid-beta, suggesting that reticulon proteins are negative modulators of BACE1 in cells. Alternatively spliced transcript variants encoding different isoforms have been found for this gene, and pseudogenes of this gene are located on chromosomes 4 and 12. [provided by RefSeq, May 2012] (NCBI Entrez Gene Database, 10313)

Genes (7):
BACE1, PPIL2, BCL2, FADD, CRELD1, RTN3, PRNP
